Transcription factor: gl (glass)
Organism: Drosophila melanogaster
Source: TFLink, small-scale evidence

Targets (3):
- gl (glass): DNase I footprinting,inferred by curator [ORegAnno,REDfly]; PMID 20965965, 2010085, 26578589
- lz (lozenge): electrophoretic mobility shift assay [REDfly]; PMID 20965965, 14597205
- ninaE (neither inactivation nor afterpotential E): DNase I footprinting,inferred by curator [ORegAnno,REDfly]; PMID 20965965, 2010085, 26578589
